Organism: Mus musculus
Source: Alliance of Genome Resources curated wild-type expression (part 9 of 11)
Aspect: anatomical structure
Further genes annotated only to more specific terms: 830

Genes expressed here, continued:
- Ift70a2: (TS28, knock-in reporter) PMID:24194600
- Adss2: (TS22, RNA in situ) PMID:14681479
- Cfap69: (TS28, knock-in reporter) PMID:24194600
- Cdnf: (TS28, RT-PCR) PMID:17611540; (TS26, RT-PCR) PMID:17611540; 2 more
- Srsf9 (serine and arginine-rich splicing factor 9): (TS27, RNA in situ) PMID:16033648
- Zfp961: (TS23, RNA in situ) PMID:16602821; (TS28, knock-in reporter) PMID:24194600; 1 more
- Gja4: (TS23, RNA in situ) PMID:16602821; (TS28, RNA in situ) PMID:16602821; 1 more
- Mcm4: (TS19, RNA in situ) PMID:20059953; (TS17, RNA in situ) PMID:20059953
- Lztr1: (TS22, RNA in situ) PMID:14681479
- Mthfd2: (TS22, RNA in situ) PMID:14681479
- Dhx30: (TS28, knock-in reporter) PMID:24194600; (TS27, RNA in situ) PMID:16033648
- Pbx1: (TS21, RNA in situ) PMID:15618518; (TS27, RNA in situ) PMID:15618518; 2 more
- Bicd2: (TS19, RNA in situ) PMID:16602821; (TS23, RNA in situ) PMID:16602821; 1 more
- Pnpt1: (TS27, RNA in situ) PMID:16033648
- Tcf7l1: (TS18, RNA in situ) PMID:15618518; (TS22, RNA in situ) PMID:14681479; 2 more
- Pdpn: (TS19, RNA in situ) PMID:16602821; (TS28, RNA in situ) PMID:16602821; 1 more
- Ryr1: (TS28, RNA in situ) PMID:10788707
- Sin3b: (TS28, RNA in situ) PMID:16602821; (TS23, RNA in situ) PMID:16602821; 2 more
- Nr2c1 (nuclear receptor subfamily 2, group C, member 1): (TS21, RNA in situ) PMID:15618518
- Grik2: (TS23, RNA in situ) PMID:21267068; (TS28, RT-PCR)
- Jak2: (TS28, RT-PCR)
- Pcdh18: (TS27, RNA in situ) PMID:11716507; (TS28, knock-in reporter) PMID:24194600
- Tiprl: (TS28, knock-in reporter) PMID:24194600
- mt-Atp6: (TS22, RNA in situ) PMID:14681479
- Ccdc141: (TS28, knock-in reporter) PMID:24194600
- Haus6: (TS22, RNA in situ) PMID:14681479
- Rbm5: (TS27, RNA in situ) PMID:16033648
- Rps25: (TS19, RNA in situ) PMID:16602821; (TS28, RNA in situ) PMID:16602821; 1 more
- Lrrk2: (TS28, RT-PCR) PMID:23675505; (TS28, western) PMID:23675505
- Cmklr1: (TS23, RNA in situ) PMID:16602821; (TS19, RNA in situ) PMID:16602821; 1 more
- Sall3: (TS19, RNA in situ) PMID:8798152
- Ywhaq: (TS28, RT-PCR)
- Apcdd1: (TS19, RNA in situ) PMID:15465500; (TS17, RNA in situ) PMID:15465500; 1 more
- Foxl1: (TS27, RNA in situ) PMID:15618518
- Map4k4: (TS23, RNA in situ) PMID:21267068
- Zfp40: (TS21, RNA in situ) PMID:8432396
- Ccnd1 (cyclin D1): (TS28, RNA in situ) PMID:16602821; (TS19, RNA in situ) PMID:16602821; 3 more
- Csnk2a1 (casein kinase 2, alpha 1 polypeptide): (TS28, RT-PCR); (TS28, RNA in situ) PMID:16602821; 3 more
- Lzts3: (TS23, RNA in situ) PMID:16602821; (TS28, RNA in situ) PMID:16602821; 1 more
- Pcdh11x: (TS27, RNA in situ) PMID:15905963
- Arap1: (TS28, knock-in reporter) PMID:24194600
- Rubcn (RUN domain and cysteine-rich domain containing, Beclin 1-interacting protein): (TS28, RNA in situ) PMID:16602821; (TS23, RNA in situ) PMID:16602821; 1 more
- Tmem119: (TS28, knock-in reporter) PMID:24194600
- Klf7: (TS21, RNA in situ) PMID:15618518; (TS17, RNA in situ) PMID:15618518; 1 more
- Stk32c: (TS28, knock-in reporter) PMID:24194600
- Cldn8: (TS22, RNA in situ) PMID:12466854
- Wwox: (TS20, immunohistochemistry) PMID:15026124; (TS28, immunohistochemistry) PMID:15026124; 5 more
- Gad1: (TS19, RNA in situ) PMID:10931484; (TS17, RNA in situ) PMID:10931484; 17 more
- Kif2c: (TS20, knock-in reporter) PMID:24194600; (TS23, RNA in situ) PMID:21267068
- Epcam: (TS19, RNA in situ) PMID:16602821; (TS23, RNA in situ) PMID:16602821; 1 more
- Ptprr: (TS21, western) PMID:19727691; (TS21, RT-PCR) PMID:19727691; 1 more
- Aph1a: (TS23, RNA in situ) PMID:16602821; (TS28, RNA in situ) PMID:16602821; 1 more
- Etv6: (TS19, RNA in situ) PMID:16602821; (TS23, RNA in situ) PMID:16602821; 2 more
- Ciz1: (TS28, RT-PCR) PMID:27163549; (TS27, RT-PCR) PMID:27163549; 1 more
- Neurod1: (TS27, RNA in situ) PMID:15618518; (TS22, RNA in situ) PMID:28958789; 9 more
- Braf: (TS26, RNA in situ) PMID:28973166; (TS28, RT-PCR)
- Atf4: (TS21, RNA in situ) PMID:15618518
- Atp5if1: (TS19, RNA in situ) PMID:16602821; (TS28, RNA in situ) PMID:16602821; 1 more
- Il10rb: (TS22, RNA in situ) PMID:14681479; (TS22, RNA in situ) PMID:12466854
- Plcxd2: (TS28, RNA in situ) PMID:16602821; (TS23, RNA in situ) PMID:16602821
- Ptpn1 (protein tyrosine phosphatase, non-receptor type 1): (TS21, western) PMID:19727691
- Slc4a3: (TS23, RNA in situ) PMID:21267068; (TS22, RNA in situ) PMID:14681479
- Sorcs1: (TS27, RNA in situ) PMID:11201086; (TS22, RNA in situ) PMID:11201086; 2 more
- Slc22a4: (TS23, RNA in situ) PMID:21267068
- Psmc3: (TS22, RNA in situ) PMID:14681479
- Acvr1: (TS19, RNA in situ) PMID:16602821; (TS20, RNA in situ) PMID:7577669; 3 more
- Nes: (TS22, immunohistochemistry) PMID:17604699; (TS20, immunohistochemistry) PMID:21172336; 13 more
- Neurod2: (TS27, RNA in situ) PMID:15618518; (TS22, RNA in situ) PMID:8607837; 1 more
- Fgf18: (TS17, RT-PCR) PMID:36745673; (TS22, RNA in situ) PMID:16123981; 1 more
- Mas1: (TS28, knock-in reporter) PMID:24194600
- Cdc40: (TS27, RNA in situ) PMID:16033648
- Khdrbs1 (KH domain containing, RNA binding, signal transduction associated 1): (TS27, RNA in situ) PMID:16033648; (TS17, RNA in situ) PMID:20059953; 1 more
- BC006965: (TS28, RNA in situ) PMID:16602821; (TS23, RNA in situ) PMID:16602821
- Srsf2: (TS27, RNA in situ) PMID:16033648
- Polr2h: (TS22, RNA in situ) PMID:14681479
- Vax1: (TS28, knock-in reporter) PMID:24194600
- Pfkfb4: (TS22, RNA in situ) PMID:14681479; (TS19, RNA in situ) PMID:16602821; 3 more
- S1pr1: (TS20, RNA in situ) PMID:18924241; (TS19, RNA in situ) PMID:16602821; 3 more
- Rars2: (TS22, RNA in situ) PMID:14681479
- Itga2: (TS28, RT-PCR)
- Gpx4: (TS17, RNA in situ) PMID:16458079; (TS28, knock-in reporter) PMID:24194600
- Bicc1: (TS28, RNA in situ) PMID:16602821; (TS19, RNA in situ) PMID:16602821; 2 more
- Slc1a1: (TS28, RT-PCR); (TS28, RNA in situ) PMID:16602821; 3 more
- Atp5po: (TS28, knock-in reporter) PMID:24194600; (TS22, RNA in situ) PMID:12466854
- Glo1: (TS28, RNA in situ) PMID:16602821; (TS23, RNA in situ) PMID:16602821; 1 more
- Scg3: (TS28, RT-PCR); (TS23, RNA in situ) PMID:21267068
- Cacnb2: (TS28, knock-in reporter) PMID:24194600
- Mlx (MAX-like protein X): (TS28, knock-in reporter) PMID:24194600
- Cysltr1: (TS28, RNA in situ) PMID:16602821; (TS19, RNA in situ) PMID:16602821; 1 more
- Fnbp1 (formin binding protein 1): (TS23, RNA in situ) PMID:21267068
- Dedd: (TS28, RNA in situ) PMID:16602821; (TS23, RNA in situ) PMID:16602821; 1 more
- Psd: (TS28, RNA in situ) PMID:16707115
- Lamp2: (TS19, RNA in situ) PMID:16602821; (TS28, RNA in situ) PMID:16602821; 1 more
- Kdm4b: (TS21, RNA in situ) PMID:15618518
- Tmem248: (TS28, knock-in reporter) PMID:24194600
- Hgf: (TS28, RNA in situ) PMID:16602821; (TS28, RT-PCR); 2 more
- Tesk2: (TS22, RNA in situ) PMID:14681479
- Arhgef12: (TS28, knock-in reporter) PMID:24194600
- Cntn4: (TS28, RNA in situ) PMID:16602821; (TS19, RNA in situ) PMID:16602821; 1 more
- Dut: (TS23, RNA in situ) PMID:16602821; (TS28, RNA in situ) PMID:16602821; 1 more
- Scrt2: (TS19, RNA in situ) PMID:16602821; (TS28, RNA in situ) PMID:16602821; 3 more
- Scg2: (TS22, RNA in situ) PMID:14681479; (TS23, RNA in situ) PMID:16602821; 4 more
- 2410002F23Rik: (TS19, RNA in situ) PMID:16602821; (TS28, RNA in situ) PMID:16602821; 1 more
- Mapt: (TS23, RNA in situ) PMID:21267068
- Trmt1l: (TS28, knock-in reporter) PMID:17198746; (TS24, knock-in reporter) PMID:17198746; 1 more
- Mdh2: (TS22, RNA in situ) PMID:17626619; (TS22, RNA in situ) PMID:14681479
- Lrfn5: (TS23, RNA in situ) PMID:16602821; (TS28, RNA in situ) PMID:16602821; 1 more
- Spen: (TS27, RNA in situ) PMID:16033648
- Pon2: (TS28, RT-PCR)
- Itm2c: (TS19, RNA in situ) PMID:16602821; (TS28, RNA in situ) PMID:16602821; 1 more
- Smim11: (TS22, RNA in situ) PMID:14681479; (TS22, RNA in situ) PMID:12466854
- Aprt (adenine phosphoribosyl transferase): (TS22, RNA in situ) PMID:14681479
- Apbb2: (TS28, knock-in reporter) PMID:24194600
- Id1 (inhibitor of DNA binding 1, HLH protein): (TS28, RT-PCR); (TS17, RNA in situ) PMID:15618518; 3 more
- Camk4: (TS28, RNA in situ) PMID:16602821; (TS28, RT-PCR); 1 more
- Igfbp2: (TS21, RNA in situ) PMID:10926090; (TS23, RNA in situ) PMID:16602821; 2 more
- Myg1: (TS20, RNA in situ) PMID:19014353; (TS28, RT-PCR) PMID:19014353
- Wnt2 (WNT family member 2): (TS17, RNA in situ) PMID:35831952
- Acaa2: (TS22, RNA in situ) PMID:14681479
- Bhlhe40: (TS28, knock-in reporter) PMID:24194600
- Cntfr: (TS19, RNA in situ) PMID:16602821; (TS28, RNA in situ) PMID:16602821; 1 more
- Ctnna1 (catenin alpha 1): (TS22, RNA in situ) PMID:14681479
- Gpr50: (TS26, RT-PCR) PMID:22860215; (TS21, RT-PCR) PMID:22860215; 3 more
- Rbm22: (TS27, RNA in situ) PMID:16033648; (TS28, knock-in reporter) PMID:24194600
- Adh7: (TS28, RNA in situ) PMID:16047160; (TS21, RNA in situ) PMID:16047160
- Sephs2: (TS22, RNA in situ) PMID:14681479
- Srsf10 (serine and arginine-rich splicing factor 10): (TS27, RNA in situ) PMID:16033648; (TS17, RNA in situ) PMID:20059953
- Pdha2: (TS22, RNA in situ) PMID:14681479
- Melk (maternal embryonic leucine zipper kinase): (TS22, RNA in situ) PMID:14681479
- Pcbp2: (TS27, RNA in situ) PMID:16033648
- Tspan18 (tetraspanin 18): (TS28, knock-in reporter) PMID:24194600
- Mtmr1: (TS22, RNA in situ) PMID:14681479
- Alas2: (TS28, RT-PCR)
- Hmgn1: (TS22, RNA in situ) PMID:12466854; (TS22, RNA in situ) PMID:14681479
- Nt5c: (TS28, knock-in reporter) PMID:24194600
- Man1a2: (TS28, RNA in situ) PMID:16602821; (TS23, RNA in situ) PMID:16602821; 2 more
- Syt4 (synaptotagmin IV): (TS22, RNA in situ) PMID:14681479
- Pla2g12a: (TS22, RNA in situ) PMID:14681479
- Tango2: (TS23, RNA in situ) PMID:8268909; (TS28, RT-PCR) PMID:14614146
- Cntnap2: (TS23, RNA in situ) PMID:21267068
- Stac: (TS28, RT-PCR) PMID:23818578
- Dtx3l: (TS17, RNA in situ) PMID:18069692
- Msi2: (TS28, RNA in situ) PMID:16602821; (TS19, RNA in situ) PMID:16602821; 2 more
- Slc2a12: (TS23, RNA in situ) PMID:21267068; (TS22, RNA in situ) PMID:14681479
- Sirt6: (TS23, RNA in situ) PMID:16602821; (TS28, RNA in situ) PMID:16602821; 1 more
- Txndc12: (TS22, RNA in situ) PMID:14681479
- Dact1: (TS22, RNA in situ) PMID:16881060
- Spry4: (TS21, knock-in reporter) PMID:29964027; (TS17, RNA in situ) PMID:16651541; 2 more
- Gpx2: (TS17, RNA in situ) PMID:21323725; (TS25, RNA in situ) PMID:21323725; 2 more
- H3f3b: (TS28, knock-in reporter) PMID:24194600
- C130023C23Rik (Riken cDNA C130023C23 gene): (TS23, RNA in situ) PMID:16602821; (TS28, RNA in situ) PMID:16602821; 1 more
- Ptk2 (PTK2 protein tyrosine kinase 2): (TS28, RT-PCR)
- Phox2b (paired-like homeobox 2b): (TS17, RNA in situ) PMID:9374403; (TS17, RNA in situ) PMID:9435281; 3 more
- Cxcl12: (TS23, RNA in situ) PMID:16602821; (TS28, RNA in situ) PMID:16602821; 6 more
- Rb1: (TS19, RNA in situ) PMID:9150384; (TS17, RNA in situ) PMID:9150384
- Btf3l4: (TS22, RNA in situ) PMID:14681479
- Ca11 (carbonic anhydrase 11): (TS28, immunohistochemistry) PMID:12531530; (TS22, RNA in situ) PMID:17626619; 1 more
- Cbx7: (TS26, RNA in situ) PMID:16786585
- 4930555G01Rik (RIKEN cDNA 4930555G01 gene): (TS23, RNA in situ) PMID:21267068
- Nme3: (TS23, RNA in situ) PMID:16082520; (TS26, RNA in situ) PMID:16082520; 1 more
- Sfswap (splicing factor SWAP): (TS28, RNA in situ) PMID:16602821; (TS19, RNA in situ) PMID:16602821; 1 more
- Gfra4: (TS28, RNA in situ) PMID:10860579; (TS20, RNA in situ) PMID:10860579; 1 more
- Mageb1: (TS26, RT-PCR); (TS17, RT-PCR); 1 more
- Prkcd: (TS28, RT-PCR); (TS19, RNA in situ) PMID:16602821; 2 more
- Sh3glb2: (TS23, RNA in situ) PMID:21267068
- Gnas: (TS23, RNA in situ) PMID:16602821; (TS28, RNA in situ) PMID:16602821; 1 more
- Gkn1: (TS28, knock-in reporter) PMID:24194600
- Kbtbd3: (TS27, RNA in situ) PMID:15618518
- Rdx (radixin): (TS28, knock-in reporter) PMID:24194600
- Vdac1: (TS23, RNA in situ) PMID:16602821; (TS19, RNA in situ) PMID:16602821; 1 more
- Ntng2: (TS17, RNA in situ) PMID:11804778; (TS20, RNA in situ) PMID:11804778
- Lss: (TS22, RNA in situ) PMID:12466854; (TS22, RNA in situ) PMID:14681479
- Xpr1: (TS23, RNA in situ) PMID:21267068
- Qtrt1: (TS22, RNA in situ) PMID:14681479
- Ccl4: (TS28, RNA in situ) PMID:16602821
- Ptpra: (TS19, RNA in situ) PMID:8887319; (TS17, RNA in situ) PMID:8887319
- Rbfox1: (TS28, RT-PCR) PMID:32431595; (TS27, RNA in situ) PMID:16033648; 4 more
- U2surp: (TS27, RNA in situ) PMID:16033648
- Chmp2b: (TS28, western) PMID:25698751
- Hs2st1: (TS20, RT-PCR) PMID:12460940; (TS22, RT-PCR) PMID:12460940
- Nmral1: (TS28, knock-in reporter) PMID:24194600
- Pou6f1: (TS23, RNA in situ) PMID:16602821; (TS21, RNA in situ) PMID:15618518; 2 more
- Atp1a3: (TS22, RNA in situ) PMID:14681479; (TS17, RNA in situ) PMID:8203495; 1 more
- Gigyf2: (TS24, RT-PCR) PMID:39117691; (TS27, RT-PCR) PMID:39117691; 1 more
- Aldh1a1: (TS17, immunohistochemistry) PMID:10570467; (TS17, immunohistochemistry) PMID:11025231; 8 more
- Sec23a: (TS23, RNA in situ) PMID:16602821; (TS28, RNA in situ) PMID:16602821; 1 more
- Hk3: (TS22, RNA in situ) PMID:17626619
- Thtpa: (TS22, RNA in situ) PMID:14681479
- Wdr12: (TS28, RNA in situ) PMID:16602821; (TS19, RNA in situ) PMID:16602821; 2 more
- Chac1: (TS28, western) PMID:22445366
- Dpm1: (TS22, RNA in situ) PMID:14681479
- Cacng8: (TS19, RNA in situ) PMID:16602821; (TS28, RNA in situ) PMID:16602821; 1 more
- Dnal4: (TS23, RNA in situ) PMID:16602821; (TS28, RNA in situ) PMID:16602821; 1 more
- Ryk: (TS22, RT-PCR) PMID:23517308; (TS17, RT-PCR) PMID:23517308; 4 more
- Krt19: (TS19, RNA in situ) PMID:16602821; (TS23, RNA in situ) PMID:16602821; 1 more
- Slc35h1: (TS23, RNA in situ) PMID:16602821; (TS19, RNA in situ) PMID:16602821; 2 more
- Gsta4: (TS22, RNA in situ) PMID:14681479
- 2010015M23Rik: (TS27, RNA in situ) PMID:16033648
- Vsx2: (TS21, RNA in situ) PMID:15618518; (TS27, RNA in situ) PMID:15618518; 3 more
- E2f6: (TS28, RT-PCR) PMID:14614146; (TS22, RNA in situ) PMID:14681479
- Hsd11b1: (TS22, RNA in situ) PMID:14681479
- Drg1: (TS22, RNA in situ) PMID:14681479
- Lipg (lipase G, endothelial type): (TS22, RNA in situ) PMID:14681479
- Cited4: (TS21, RNA in situ) PMID:15618518
- F8: (TS28, RT-PCR)
- Phactr3: (TS28, northern) PMID:16974080
- Grk3: (TS28, RNA in situ) PMID:16602821; (TS23, RNA in situ) PMID:16602821; 1 more
- Ifit2: (TS22, RNA in situ) PMID:14681479
- Hsp90ab1: (TS17, RNA in situ) PMID:20059953; (TS28, RNA in situ) PMID:16602821; 3 more
- Adgre1: (TS25, immunohistochemistry) PMID:14645847
- Lhx4: (TS20, RNA in situ) PMID:7913017; (TS22, RNA in situ) PMID:14681479; 3 more
- Rr563: (TS21, RNA in situ) PMID:11874916
- Map1lc3a: (TS21, RNA in situ) PMID:18069693; (TS20, RNA in situ) PMID:18069693; 1 more
- Acot3 (acyl-CoA thioesterase 3): (TS22, RNA in situ) PMID:14681479
- Aldh3a2: (TS22, RNA in situ) PMID:14681479
- Lrrc24: (TS17, RNA in situ) PMID:18848646
- Slc43a3: (TS19, RNA in situ) PMID:16602821; (TS28, RNA in situ) PMID:16602821; 1 more
- Mrpl58: (TS23, RNA in situ) PMID:16602821; (TS28, RNA in situ) PMID:16602821; 2 more
- Zfp568 (zinc finger protein 568): (TS23, RNA in situ) PMID:16602821; (TS19, RNA in situ) PMID:16602821; 1 more
- Apobec3: (TS22, RNA in situ) PMID:14681479
- Arrdc1: (TS28, knock-in reporter) PMID:24194600
- Ets1: (TS22, RNA in situ) PMID:14681479
- Mrps16: (TS28, RNA in situ) PMID:16602821; (TS23, RNA in situ) PMID:16602821; 1 more
- Cux1: (TS22, RNA in situ) PMID:14681479; (TS28, RNA in situ) PMID:16602821; 3 more
- Atg4c: (TS28, RNA in situ) PMID:16602821; (TS23, RNA in situ) PMID:16602821; 1 more
- Washc3: (TS19, RNA in situ) PMID:16602821; (TS28, RNA in situ) PMID:16602821; 1 more
- Dock2: (TS23, RNA in situ) PMID:16602821; (TS28, RNA in situ) PMID:16602821; 1 more
- Egr1: (TS19, RNA in situ) PMID:16602821; (TS28, RNA in situ) PMID:16602821; 1 more
- Tmem179: (TS23, RNA in situ) PMID:21267068
- Gpx1: (TS22, RNA in situ) PMID:14681479; (TS22, RNA in situ) PMID:15789223; 4 more
- Vamp2: (TS28, RNA in situ) PMID:16602821; (TS19, RNA in situ) PMID:16602821; 2 more
- Hprt1: (TS22, RNA in situ) PMID:14681479; (TS28, RNA in situ) PMID:16602821; 2 more
- Dach1: (TS17, RNA in situ) PMID:10502109; (TS28, RNA in situ) PMID:37298722; 2 more
- Grid1: (TS23, RNA in situ) PMID:16602821; (TS28, RT-PCR); 1 more
- Snai2: (TS27, RNA in situ) PMID:15618518; (TS28, knock-in reporter) PMID:24194600
- C1qtnf5: (TS28, knock-in reporter) PMID:24194600
- Trpv6: (TS19, RNA in situ) PMID:16602821; (TS23, RNA in situ) PMID:16602821; 1 more
- Tmub2 (transmembrane and ubiquitin-like domain containing 2): (TS28, knock-in reporter) PMID:24194600
- Ins2: (TS28, RT-PCR)
- Tfap2a: (TS23, RNA in situ) PMID:7555706; (TS17, RNA in situ) PMID:15618518; 5 more
- Afdn: (TS23, RNA in situ) PMID:21267068
- Fam171b: (TS28, RNA in situ) PMID:16602821; (TS19, RNA in situ) PMID:16602821; 1 more
- Kcnj14 (potassium inwardly-rectifying channel, subfamily J, member 14): (TS23, RNA in situ) PMID:21267068
- Slc35f2: (TS22, RNA in situ) PMID:14681479
- Csl: (TS22, RNA in situ) PMID:17626619; (TS22, RNA in situ) PMID:14681479
- Bmpr1b: (TS17, RNA in situ) PMID:19393343; (TS23, RNA in situ) PMID:16602821; 3 more
- Rtn4ip1: (TS28, knock-in reporter) PMID:24194600
- Eif2b1: (TS28, RNA in situ) PMID:16602821; (TS19, RNA in situ) PMID:16602821; 2 more
- Pabpc5: (TS27, RNA in situ) PMID:16033648
- Tacr3: (TS22, RNA in situ) PMID:14681479; (TS28, RT-PCR)
- Tmem209: (TS23, RNA in situ) PMID:21267068
- Cyp4f14: (TS22, RNA in situ) PMID:14681479
- Foxe1: (TS22, RNA in situ) PMID:25652407
- Bak1: (TS28, RT-PCR); (TS28, RNase protection) PMID:11278671
- Parp1: (TS25, immunohistochemistry) PMID:33006225
- Homer1: (TS22, RNA in situ) PMID:14681479; (TS23, RNA in situ) PMID:16602821; 2 more
- Aldob: (TS22, RNA in situ) PMID:17626619
- Dusp3: (TS19, RNA in situ) PMID:16602821; (TS23, RNA in situ) PMID:16602821; 1 more
- Etv3 (ets variant 3): (TS21, RNA in situ) PMID:15618518; (TS19, RNA in situ) PMID:16602821; 2 more
- Vma22: (TS24, RT-PCR) PMID:16378758
- Rpe: (TS22, RNA in situ) PMID:14681479
- Lpcat3: (TS22, RNA in situ) PMID:14681479
- Efna5: (TS20, immunohistochemistry) PMID:20738842; (TS20, RNA in situ) PMID:19576892; 9 more
- Pcnt: (TS22, RNA in situ) PMID:12466854
- Mitf: (TS28, RT-PCR); (TS23, RNA in situ) PMID:21267068
- Pisd: (TS28, RNA in situ) PMID:16602821; (TS23, RNA in situ) PMID:16602821; 2 more
- Ift74: (TS28, knock-in reporter) PMID:24194600
- E2f2 (E2F transcription factor 2): (TS17, RNA in situ) PMID:9376316; (TS21, RNA in situ) PMID:15618518
- Cript: (TS28, knock-in reporter) PMID:24194600
- Ppp3r2: (TS28, knock-in reporter) PMID:24194600
- Cnih1: (TS22, RNA in situ) PMID:14681479
- Fhl1: (TS22, RNA in situ) PMID:14681479; (TS28, RNA in situ) PMID:15226823
- Polr2i (polymerase (RNA) II (DNA directed) polypeptide I): (TS22, RNA in situ) PMID:14681479
- Cbr1: (TS22, RNA in situ) PMID:12466854; (TS22, RNA in situ) PMID:14681479
- Bmal1: (TS28, western) PMID:41501308; (TS27, RNA in situ) PMID:15618518
- Taf3: (TS22, RNA in situ) PMID:14681479
- Aurkaip1: (TS22, RNA in situ) PMID:14681479
- Tpi1: (TS22, RNA in situ) PMID:14681479; (TS22, RNA in situ) PMID:17626619
- Trh: (TS26, RNA in situ) PMID:37298722; (TS19, RNA in situ) PMID:37298722
- Fars2 (phenylalanine-tRNA synthetase 2, mitochondrial): (TS22, RNA in situ) PMID:14681479
- Rps6kl1: (TS28, knock-in reporter) PMID:24194600
- Wnt9a: (TS22, RNA in situ) PMID:14681479; (TS17, RNA in situ) PMID:35831952; 4 more
- U2af1: (TS22, RNA in situ) PMID:12466854
- Trak1: (TS28, western) PMID:23395375
- Rbm14: (TS27, RNA in situ) PMID:16033648
- Prmt6: (TS27, RNA in situ) PMID:16033648
- Pign: (TS19, RNA in situ) PMID:16602821; (TS23, RNA in situ) PMID:16602821; 1 more
- Nefh: (TS28, knock-in reporter) PMID:24194600; (TS28, RT-PCR)
- Bdnf: (TS22, RNA in situ) PMID:14681479; (TS23, RT-PCR) PMID:21858141; 4 more
- Neurog1: (TS19, RNA in situ) PMID:21172336; (TS17, RNA in situ) PMID:21172336; 4 more
- C1qtnf7 (C1q and tumor necrosis factor related protein 7): (TS28, knock-in reporter) PMID:24194600
- Ankrd10: (TS19, RNA in situ) PMID:20059953
- Gsk3a (glycogen synthase kinase 3 alpha): (TS28, RNA in situ) PMID:16602821; (TS23, knock-in reporter) PMID:23185619; 2 more
- Dguok: (TS23, RNA in situ) PMID:16602821; (TS19, RNA in situ) PMID:16602821; 1 more
- Nr5a2: (TS22, RNA in situ) PMID:14681479
- Calr: (TS26, western) PMID:20015956
- Crkl: (TS28, RNA in situ) PMID:16602821; (TS28, RT-PCR) PMID:14614146; 2 more
- Rab24: (TS28, knock-in reporter) PMID:24194600
- Kctd13: (TS28, western) PMID:29088697; (TS23, RNA in situ) PMID:16602821; 2 more
- Tmpo: (TS22, RNA in situ) PMID:14681479; (TS28, RT-PCR)
- Gpc6: (TS19, RNA in situ) PMID:10480909
- Hsd3b8: (TS22, RNA in situ) PMID:14681479
- Dbnl: (TS28, RNA in situ) PMID:16602821; (TS19, RNA in situ) PMID:16602821; 1 more
- Fbxo21: (TS23, RNA in situ) PMID:21267068
- Eef1b2: (TS23, RNA in situ) PMID:16602821; (TS19, RNA in situ) PMID:16602821; 1 more
- Slc29a1: (TS23, RNA in situ) PMID:16602821; (TS19, RNA in situ) PMID:16602821; 1 more
- Irx5: (TS19, RNA in situ) PMID:11520674; (TS17, RNA in situ) PMID:15618518; 2 more
- Pla2g4b: (TS22, RNA in situ) PMID:14681479
- Lancl1: (TS22, RNA in situ) PMID:14681479
- Kmt2e: (TS22, RNA in situ) PMID:14681479
- Nckap1: (TS28, RNA in situ) PMID:16602821; (TS19, RNA in situ) PMID:16602821; 1 more
- Fyn: (TS22, RNA in situ) PMID:14681479; (TS17, immunohistochemistry); 1 more
- Cd22: (TS28, RT-PCR)
- Pds5a: (TS22, RNA in situ) PMID:14681479
- Zbtb43: (TS28, knock-in reporter) PMID:24194600
- Cdh2: (TS22, RNA in situ) PMID:9367432; (TS22, RNA in situ) PMID:14681479
- Atxn1: (TS21, RNA in situ) PMID:15618518
- Syt6: (TS22, RNA in situ) PMID:14681479
- Chmp4b: (TS28, western) PMID:25698751
- Ppargc1a: (TS27, RNA in situ) PMID:16033648
- Mtdh: (TS17, immunohistochemistry) PMID:20736086
- Snx3: (TS28, knock-in reporter) PMID:24194600
- Ebag9: (TS23, RNA in situ) PMID:16602821; (TS28, RNA in situ) PMID:16602821; 1 more
- Adamts18: (TS28, knock-in reporter) PMID:24194600
- Tnrc6c: (TS27, RNA in situ) PMID:16033648
- Ifi44l: (TS23, RNA in situ) PMID:21267068
- Dok4: (TS28, RNA in situ) PMID:16602821; (TS23, RNA in situ) PMID:16602821; 1 more
- Kctd4: (TS28, RNA in situ) PMID:37298722
- Cdk5: (TS19, RNA in situ) PMID:16602821; (TS28, RT-PCR); 5 more
- Jak3: (TS28, RT-PCR)
- Rab3c: (TS22, RNA in situ) PMID:19515692; (TS28, knock-in reporter) PMID:24194600
- Vil1: (TS28, RT-PCR)
- Nf2: (TS22, RNA in situ) PMID:14681479
- Tulp4: (TS24, RT-PCR) PMID:39117691; (TS27, RT-PCR) PMID:39117691; 1 more
- Mxd1: (TS22, RNA in situ) PMID:14681479
- Sox15: (TS28, RT-PCR)
- Slitrk4: (TS25, RNA in situ) PMID:14550773
- Plagl1: (TS21, RNA in situ) PMID:30896835; (TS17, RNA in situ) PMID:16193498; 7 more
- Acot1: (TS22, RNA in situ) PMID:14681479
- Ensa (endosulfine alpha): (TS28, RNA in situ) PMID:16602821; (TS19, RNA in situ) PMID:16602821; 1 more
- Cpeb4: (TS26, knock-in reporter) PMID:27381259
- Abca8b: (TS28, knock-in reporter) PMID:24194600
- Gclm: (TS24, RNA in situ) PMID:11933164; (TS22, RNA in situ) PMID:11933164; 1 more
- Pdk4: (TS28, knock-in reporter) PMID:24194600
- Pigh: (TS28, knock-in reporter) PMID:24194600
- Rnf4: (TS27, RNA in situ) PMID:15618518
- Igf2r: (TS28, RT-PCR)
- Eftud2: (TS17, RNA in situ) PMID:31276534
- Atrn (attractin): (TS28, knock-in reporter) PMID:24194600
- Adh5 (alcohol dehydrogenase 5 (class III), chi polypeptide): (TS22, RNA in situ) PMID:14681479
- Gsta1: (TS22, RNA in situ) PMID:14681479
- Ncf1: (TS22, RNA in situ) PMID:14681479
- Rapgef5: (TS17, RNA in situ) PMID:31163262
- Map2k2: (TS22, RNA in situ) PMID:14681479
- Gpr158: (TS28, RT-PCR) PMID:28851741; (TS28, knock-in reporter) PMID:24194600; 3 more
- Mrps17 (mitochondrial ribosomal protein S17): (TS18, RNA in situ) PMID:15618518; (TS21, RNA in situ) PMID:15618518; 2 more
- Galnt17: (TS23, RNA in situ) PMID:21267068; (TS22, RNA in situ) PMID:14681479; 2 more
- Oprl1: (TS28, RT-PCR)
- Prnp: (TS28, RNA in situ) PMID:16602821; (TS23, RNA in situ) PMID:16602821
- Prmt8: (TS27, RNA in situ) PMID:16033648
- Suv39h1: (TS28, RNA in situ) PMID:16602821; (TS19, RNA in situ) PMID:16602821; 3 more
- Nfkbie: (TS27, RNA in situ) PMID:15618518
- Mvk: (TS22, RNA in situ) PMID:14681479
- Phf3: (TS28, RNA in situ) PMID:16602821; (TS23, RNA in situ) PMID:16602821; 1 more
- Cdan1: (TS28, knock-in reporter) PMID:24194600
- Nrcam: (TS24, immunohistochemistry) PMID:11329126; (TS22, RNA in situ) PMID:14681479; 1 more
- Cntf: (TS28, knock-in reporter) PMID:24194600; (TS22, RNA in situ) PMID:14681479
- Efna1: (TS22, RNA in situ) PMID:14681479; (TS19, RNA in situ) PMID:16602821; 2 more
- Als2: (TS28, RNA in situ) PMID:16602821; (TS28, knock-in reporter) PMID:15686953
- Avpr1b: (TS23, RNA in situ) PMID:16602821; (TS28, RNA in situ) PMID:16602821
- Syne2: (TS22, RNA in situ) PMID:14681479
- Eif3b: (TS27, RNA in situ) PMID:16033648
- Cant1: (TS22, RNA in situ) PMID:14681479
- Dhh: (TS19, RNA in situ) PMID:16602821; (TS28, RNA in situ) PMID:16602821; 1 more
- Herc3: (TS28, RNA in situ) PMID:16602821; (TS19, RNA in situ) PMID:16602821; 1 more
- Pbx2: (TS21, RNA in situ) PMID:15618518
- Phactr4: (TS23, RNA in situ) PMID:16602821; (TS19, RNA in situ) PMID:16602821; 1 more
- Cry2: (TS22, RNA in situ) PMID:14681479
- Grm1: (TS23, RNA in situ) PMID:16602821; (TS28, RNA in situ) PMID:16602821; 2 more
- Nrarp (Notch-regulated ankyrin repeat protein): (TS19, RNA in situ) PMID:20059953
- Steap2: (TS28, knock-in reporter) PMID:24194600
- Ctsc (cathepsin C): (TS23, RNA in situ) PMID:16602821; (TS28, RNA in situ) PMID:16602821; 1 more
- Runx2: (TS28, RT-PCR) PMID:19121369
- Ptpdc1: (TS28, knock-in reporter) PMID:24194600
- Rpp14: (TS22, RNA in situ) PMID:14681479
- Ndst4: (TS22, RT-PCR) PMID:12460940; (TS20, RT-PCR) PMID:12460940; 1 more
- Ferd3l: (TS26, RT-PCR) PMID:11472856; (TS28, RT-PCR) PMID:11472856; 3 more
- Lrrtm2: (TS28, RNA in situ) PMID:12676565
- Rbm4: (TS22, RNA in situ) PMID:14681479
- Eif3h: (TS19, RNA in situ) PMID:16602821; (TS28, RNA in situ) PMID:16602821; 1 more
- Slc6a12: (TS28, RT-PCR)
- Cldn13: (TS28, knock-in reporter) PMID:24194600
- Ipp: (TS28, knock-in reporter) PMID:24194600
- Ccrl2: (TS23, RNA in situ) PMID:16602821; (TS19, RNA in situ) PMID:16602821; 1 more
- Pcdh12: (TS19, RNA in situ) PMID:16602821; (TS28, RNA in situ) PMID:16602821; 1 more
- Trpv2: (TS23, RNA in situ) PMID:21267068
- Nrsn1: (TS28, western) PMID:16527258; (TS28, knock-in reporter) PMID:24194600
- Polr1a: (TS22, RNA in situ) PMID:14681479
- Grin1: (TS28, RT-PCR); (TS28, RNA in situ) PMID:16602821; 3 more
- Bola1: (TS28, knock-in reporter) PMID:24194600
- Nhlrc2: (TS19, RNA in situ) PMID:16602821; (TS23, RNA in situ) PMID:16602821; 1 more
- Il33: (TS28, knock-in reporter) PMID:24194600
- Edn1: (TS28, RT-PCR)
- Nudc: (TS22, RNA in situ) PMID:14681479
- Bahcc1: (TS19, RNA in situ) PMID:16602821; (TS23, RNA in situ) PMID:16602821; 1 more
- Hgh1: (TS23, RNA in situ) PMID:16602821; (TS19, RNA in situ) PMID:16602821; 1 more
- Zfp326 (zinc finger protein 326): (TS21, RNA in situ) PMID:15618518
- Nfrkb: (TS22, RNA in situ) PMID:14681479
- Impa2 (inositol monophosphatase 2): (TS22, RNA in situ) PMID:14681479
- Amigo3: (TS28, knock-in reporter) PMID:24194600
- Dbx1: (TS21, RNA in situ) PMID:7811640; (TS21, RNA in situ) PMID:15618518; 8 more
- Grin2b: (TS28, knock-in reporter) PMID:24194600; (TS28, RT-PCR); 3 more
- Ylpm1: (TS28, knock-in reporter) PMID:24194600
- Gli1: (TS19, RNA in situ) PMID:8150204; (TS19, RNA in situ) PMID:9152005; 14 more
- Lhx6: (TS19, RNA in situ) PMID:16602821; (TS23, RNA in situ) PMID:16602821; 2 more
- Farp2: (TS23, RNA in situ) PMID:16602821; (TS28, RNA in situ) PMID:16602821; 1 more
- Nlrp3: (TS28, RNA in situ) PMID:16602821; (TS23, RNA in situ) PMID:16602821; 1 more
- Fgf17: (TS22, RNA in situ) PMID:16123981; (TS22, RNA in situ) PMID:14681479
- Stau2: (TS23, RNA in situ) PMID:16602821; (TS28, RNA in situ) PMID:16602821; 2 more
- Vstm5: (TS28, RT-PCR) PMID:27683913
- Mtmr6 (myotubularin related protein 6): (TS22, RNA in situ) PMID:14681479
- Cdh13: (TS22, RNA in situ) PMID:14681479
- Ift88: (TS28, knock-in reporter) PMID:24194600
- Celf1: (TS27, RNA in situ) PMID:16033648
- Reln: (TS17, RNA in situ) PMID:17045962; (TS19, RNA in situ) PMID:16602821; 5 more
- Rian: (TS19, RNA in situ) PMID:16602821; (TS19, RNA in situ) PMID:21305344; 6 more
- P3h1: (TS28, knock-in reporter) PMID:24194600
- Mir129-1: (TS23, RNA in situ) PMID:21267068
- Gls: (TS22, RNA in situ) PMID:14681479
- Fdft1: (TS22, RNA in situ) PMID:14681479
- Spon1: (TS17, RT-PCR) PMID:30146491; (TS20, RNA in situ) PMID:10409509; 5 more
- Wfdc1: (TS19, RNA in situ) PMID:39947419; (TS28, knock-in reporter) PMID:24194600; 3 more
- Foxj2: (TS23, RNA in situ) PMID:16602821; (TS22, RNA in situ) PMID:14681479; 2 more
- Tomm6: (TS21, RNA in situ) PMID:15618518
- Amigo1: (TS19, RNA in situ) PMID:16602821; (TS23, RNA in situ) PMID:16602821; 3 more
- Sugt1: (TS28, knock-in reporter) PMID:24194600
- Dmap1: (TS28, knock-in reporter) PMID:24194600
- Tfap4: (TS28, knock-in reporter) PMID:24194600
- Sv2c: (TS22, RNA in situ) PMID:14681479
- Pum2: (TS28, knock-in reporter) PMID:24194600
- Hnrnpa1: (TS27, RNA in situ) PMID:16033648
- Rad54b: (TS22, RNA in situ) PMID:14681479
- Pcdha: (TS22, RNA in situ) PMID:14681479
- Syt7: (TS22, RNA in situ) PMID:14681479
- Elfn1: (TS28, knock-in reporter) PMID:24194600; (TS28, western) PMID:25047565
- Fam72a: (TS28, knock-in reporter) PMID:24194600
- Crh: (TS28, RNA in situ) PMID:16602821; (TS23, RNA in situ) PMID:16602821; 1 more
- Elk1: (TS22, RNA in situ) PMID:14681479
- Sct: (TS22, RNA in situ) PMID:15661652; (TS22, immunohistochemistry) PMID:15661652; 2 more
- Galnt18: (TS22, RNA in situ) PMID:14681479
- Nos3: (TS22, RNA in situ) PMID:14681479; (TS28, RT-PCR)

Structure: midbrain
Identifier: EMAPA:16974
Parent terms: part of brain
Child terms with annotated genes: midbrain floor plate (119); midbrain lateral wall (1414); mesencephalic vesicle (17); midbrain roof plate (1799); midbrain meninges (140); cerebral aqueduct (24); midbrain tegmentum (1555); periaqueductal grey (44); midbrain reticular formation (2); midbrain vascular element (9); substantia nigra (122); ventral tegmental area (54); cerebral peduncle (8); mesomere (46)
